Factor: HCFC1 (host cell factor C1) (part 1 of 4)
Species: Homo sapiens
Database: GTRD 20.06
Method: at least one ChIP-seq meta-cluster of the factor in the promoter, -1000 to +100 bp from the transcription start site

Bound genes (12188):
IMMP1L, CENPQ, ENSG00000243479, DCAF16, MET, AC099684.3, ZFAND2B, PTPRH, LSM11, SPPL2A, ENSG00000261215, MRPS15, KBTBD8, ACOT8, PARP6, DKC1, STMP1, SLC12A1, CNPPD1, CENPT, ANXA2R, CARHSP1, PSMC6, UBE2D2, TSG101,
LRP4-AS1, OXNAD1, DNAAF6, MRPS14, LOC124904642, USP1, OAZ3, D2HGDH, DGUOK, ADRM1, H2BC15, ENSG00000251396, ENSG00000234509, ABCC11, CEP43, ZNRF1, ZNF346, ECT2, SCNN1G, RPL36A, RAB24, ZNF347, C4orf36, TMEM41A, PLEKHB2,
COX10, CCDC97, CTSZ, LAMTOR1, CCDC80, ENSG00000279329, ENSG00000230555, ENSG00000259984, PRMT5-DT, COPB2-DT, MSRB1, SQSTM1, ANKRD2, CDK3, ANKRD52, TOLLIP-DT, CFAP20, TMEM11-DT, ENSG00000267059, YPEL5, RRP9, AC074044.1, ZFHX2, MYL12-AS1, AL139288.1,
NOMO1, LINC00886, TEAD1, ATOSA, SPACA5, ZNF546, BPGM, SP140L, RPGRIP1L, MRPL49, ATP5PD, RPS21-DT, A1BG, BAIAP2-DT, PRPF18, TMEM101, SLC4A1AP, MPIG6B, PPP2CB, TULP3, UFC1, CDCA8, CAGE1, RNF123, ENSG00000281348,
TLL2, ZNHIT3, EXD2, PNPLA7, AC024575.1, MRPL44, ANXA7, HMG20B, ZNF589, ATP5PB, LINC02583, ZNF221, ENTR1, ENSG00000233937, STXBP4, ZSCAN26, PSME3, GTF2A2, PDHB, ZMIZ1, CPSF4, GHITM, ZBTB35, PFKFB4, H2BC4,
LSM4, ZDHHC14, SOS1, TSR3, EIF2B1, SLC25A13, MAP1S, SNRNP25, AC016773.1, ENSG00000275942, ENSG00000281311, OARD1, ATXN1L, LMAN2L, AL359711.2, POFUT1, IGLV9-49, GPR35, SPIN3, HYAL2, TMCC2, AC114956.3, ERICH6-AS1, PSMD13, AMD1,
MYNN, ENSG00000235790, FBXW4, AL138831.1, KRT17, N4BP2L1, RPS6KA1, S100PBP, ENSG00000277108, DHRS4-AS1, RAB35-AS1, PTP4A1, MYLIP, WDR82, AL512625.2, TMEM120A, DHX35, DENND3-AS1, MIB2, SNX8, LINC00240, MGME1, ENSG00000224032, GARNL3, FANCM,
LRP6, DUSP23, ENSG00000273249, LL0XNC01-250H12.3, VARS1, ENSA, TMEM256, ZNF256, PTPN1, XKR6, FER, DUSP2, TUBGCP5, NFIB, ATP1A1, FBXO48, ENSG00000259685, ZNF639, TRIM65, ENSG00000215440, NDUFAF4, BTK, SIRT6, MYBL1, TSC22D1,
MARCHF6-DT, ANKH, MKLN1-AS, YWHAB, DDX21, AC103591.3, ACAD9, WDR45, MANF, KCMF1, GOLGA5, EPRS1, MIR4638, ZNF12, MIF4GD-DT, MORC3, TRIM34, TCAIM, SERINC4, FAM151B-DT, BCL2L12, SELENOM, AKAP1-DT, ZBTB12, FBXO3,
PKM, DDX55, ENSG00000250644, POMGNT2, GRID2, AL592166.1, AXIN1, ATP2A2, NSRP1, SORT1, ZCWPW1, UQCC4, INTS1, PHTF2, IGLV3-21, TNIK, MBOAT7, MFF, IQCB1, CHAC1, MLX, ENSG00000283108, ZNF614, MINDY1, ANGEL1,
ENSG00000281808, H2BC26, NIBAN1, NFKB2, GLYCTK, FAM86JP, ANKRD46, ZSCAN23, SLC52A2, DEPDC4, BRSK1, EXOSC7, GCC2-AS1, FNBP4, CCDC121, SYNGR4, BLCAP, TUBG1, NFE2L1, DCTN6, THAP10, SLFN13, KHDRBS1, ATP5PO, ENSG00000257135,
TM2D1, UBE2F, ACOX1, VAMP1, AL360012.1, CA13, RETSAT, FCHSD2, ENSG00000260173, MRPS18B, AP001107.3, LANCL2, AC091212.1, AL138762.1, ENSG00000276805, GSS, ECI1, FBXL2, ZFX-AS1, ZNF268, TM2D2, MIR5087, SGK3, CPEB4, RXRB,
ENSG00000269590, CNOT2, ENSG00000253618, CD59, SCOC, TPI1, IKBKB-DT, U2AF2, GTF2IP1, RNVU1-34, PRDX5, SCLY, RNU6-1276P, PARL, ZNF26, MBNL3, AL109614.1, RPL12, AC022146.2, MRFAP1L2, HASPIN, DOHH, CUL7, PEX19, ZDHHC7,
MRPL21, PLEKHG4, CDKN1A, ITGA5, CALCOCO2, ENSG00000115239, WDR48, CEP19, MIDEAS, FRS3, WDR59, ENSG00000253603, WDR62, UTP20, RASSF5, RBM28, MITD1, GMPPA, ENSG00000234233, GCNT1, CCNT2, NADK2, EXTL3-AS1, BRD3, MED29,
ARL4A, RHOBTB2-AS1, RPL7, LOC124903931, SCO2, ENSG00000197536, PDLIM5, R3HDM1, C8G, CACNB3, ATF5, RAPH1, ENSG00000257489, TIMM29, LAMTOR3, CDC26, ENSG00000120709, CDC42SE1, SIL1, GAPDH, TRIR, VTA1, RORC, ENSG00000246250, LEKR1,
KCNC3, CEP57L1, DAP3, TUSC2, NELFB, SMPD1, CLYBL, PHF6, MAPKAPK5, SYT5, C12orf76, CPSF1, APOL3, EIF1B, ENSG00000223725, RRAGB, EXOC4, ZNF445, SLC16A3, LRRC56, COPG1, DDX41, FAM168A, RUVBL1, CEBPA-DT,
ENSG00000273724, TXNRD1, DDX39B, JAK2, H4C12, ATP6AP1-DT, DOT1L, ENOSF1, RNLS, FKBP8, TTF2, BCAT1, NEK2-DT, MIR6790, NCBP3, KRT10, CDT1, SUB1, PAICS, ZNF252P, FBL, CLP1, CCDC71, CTXN2, MIR210HG,
PFKFB3-AS1, AC009118.2, KDF1, ENSG00000283253, LINC01962, ENSG00000267699, PIK3CA, GUCY1B1, GPT2, TFB1M, LOC101930100, ZNF808, FAM86B3P, MIR378A, AC008403.3, PPP2CA, ATXN1, MCOLN2, AGFG1, ACOX3, MIR567, GPR176-DT, BX005266.1, ERP44, NOL9,
PUS7L, ATXN7L2, ENSG00000267751, GNS, ARHGAP31-AS1, ZNF148, TMEM185B, RNF19A, LZTR1, ZNF674-AS1, AGO2, ZDHHC13, PEX2, CALM2, PCGF3-AS1, CYP46A1, MIR6853, NIF3L1, PLA2G15, RFC2, LARP4, DNTTIP2, PIGZ, SYNGR3, PROSER1,
ZNF503-AS1, ARMCX5-GPRASP2, TK1, KPNA3, ZNF564, ILRUN, RAB14, INCENP, DDX56, ZNF394, PRDX6, ICA1L, ATF1, CD63, MPHOSPH6, ENSG00000214826, WRAP53, TBP, LRRC37B, PI4K2B, ELP4, METTL2B, BBS12, SRSF1, AMBRA1,
LIG4, TTC9C, FICD, LOC124904669, SRP14-DT, MCM9, ACP6, ZNF652, ZBTB14, SCN2A, WDR19, RPL37A, ETFDH, AL161937.1, MAPK6-DT, DDX49, SPRED1, LTBR, ZSCAN22, WDR31, ENSG00000277142, DCTPP1, ZNF563, SERPINB9, EFCAB12,
CIRBP, PLCH1, TNPO1, COQ7, FLJ33534, GFM1, MICU1, ENSG00000267173, ENSG00000255236, ZNF500, ADGRL1-AS1, PIK3IP1, AC008443.3, AC096649.1, USP4, PKP2, FAM88B, ENSG00000230658, ISCA1, INO80C, ZNF544, SFPQ, CENPP, PELI1, ENSG00000224358,
GTPBP8, ENSG00000236677, TMEM258, HLA-A, SSBP1, SP2, NSD2, RORA-AS1, FMNL3, FANK1, MAP7, GUSBP12, SLC25A23, AASDHPPT, ID1, MOV10L1, MED30, ABHD14B, FRG1-DT, CUL5, SAXO1, PTPN23-DT, TMTC3, PLD6, TMEM50A,
FKBP10, GRK3-AS1, B3GALT9, RPS10, SP100, AC245052.1, NTMT1, ARFIP1, ENSG00000186448, ENSG00000144785, SENP7, HSBP1, PPP1CA, RNU5F-1, MARK4, CCDC88C, ADAM11, ZKSCAN5, YBEY, AC126763.1, ZNF519, IST1, TEFM, MRPS26, DORIP1,
SHMT2, ABCF3, ENSG00000271040, H2AX, MORN1, CPOX, SDF4, MECP2, ACP2, MIR762HG, SUCLA2, DDA1, LOC105371062, TMED9, ENSG00000277830, GID8, HTRA2, IFT22, SDCBP, KCNH1, ENSG00000206145, MSRB3, NR2F6, RAD51C, STT3B,
GOLGB1, MAP1A, GIRGL, ARL13B, MYO1E, AK9, LHB, SLC25A38, SAMM50, MIR194-2HG, APOL1, TMEM63A, BTG2-DT, EDEM1, ZRANB2-DT, FNBP1L, EIF4G1, C21orf58, MIR5091, MAGEB2, ZNF724, ZFR, MAP9, ENSG00000267737, MON2,
ENSG00000255432, P4HB, ANKS1A, NDUFB1, ELK4, ENSG00000240050, ZSCAN18, MAP4K4, NUDCD1, MIR3147HG, TYW5, GNAI2, NR2C2AP, SLC71A3P, RPS2, DAP, COX15, ZNF74, TMEM106B, UFM1, COPS7A, TFAM, ENSG00000258999, RAB3GAP2, PKN1,
NEK1, PAF1, ENSG00000227775, GPBP1L1, LCMT1-AS1, TSLIG1, IKBKG, GFPT1, CHCT1, DAAM1, GPNMB, PUS1, MIR4482, DYNLL1, LY6G5C, THAP7-AS1, ILK, LOC124902280, TEX10, DNAJB5-DT, MKLN1, XPO7, USP19, ZNF717, ENSG00000255966,
WSB1, CFAP206, MIR324, PIM1, COX16, ZNF692, ATG4A, PYROXD1, SOX2-OT, ENSG00000243024, RAD50, KIAA1143, ETF1, MFN2, EEF1A1P23, GSE1, HID1, SPAST, COX20, TMEM59, CCDC169, DRC7, TIGD6, SH2D3A, PAXBP1,
ENSG00000221990, AC010997.5, METTL8, CCDC124, TMEM102, ENSG00000226803, TIMM17A, ENDOV, RNF213-AS1, SNHG21, SYNJ2BP, MEGF8, ENSG00000283590, LINC02482, ENSG00000251445, QRFP, TTLL5, EMC8, SLC25A20, PRANCR, USP36, ENSG00000283580, ZNF580, ENSG00000271918, ZNF778-DT,
BRI3, ZNF480, RAB3A, APOO, POC1A, FRAT2, CALM1, RBMXL1, THAP11, SNX18, GPD2, RAB5C, SPOCD1, TPP1, H2AC12, DENND1B, ENSG00000197099, CPAP, LINC02848, PAIP2, CTDNEP1, AL080276.2, CDK8, COPZ1, AP003419.2,
MIR7-3HG, AC093152.1, ZMYND8, RNPEP, UNC13A, ENSG00000229273, SAP30BP, ADCY4, PRICKLE1, FBXO45, VPS13B-DT, C7orf25, FKBPL, ZNF19, FAAH2, CRTAP, PSMD1, RIOK1, ZNF354C, GATB, ENSG00000272525, ABCD3, LTAP1, KRT7, CDIPTOSP,
RPS11, SDCCAG8, ARHGEF37, NLK, DDX1, MACROH2A1, NCBP2, RBM15B, TIGD7, STK17B, HM13-AS1, ZNF202, PHF5A, NFE2L2, HAUS2, ANAPC13, DPP7, ENSG00000261067, DELE1, RBM25, TMEM250, BCKDHB, OCRL, UBA6, NFU1,
H3C9P, NUDCD2, TPI1P2, ENSG00000237021, NDUFS2, FBXO46, ATXN7L3B, AP001267.1, RCN3, BTBD7, C6orf52, ENSG00000262583, TCTN3, HDAC10, IL5RA, ENSG00000272741, KCTD13, AC069213.1, ENSG00000257252, ARMH4, ERCC3, MUTYH, AP001160.2, DIAPH1-AS1, VHL,
RGP1, NBPF1, EIF3E, THOP1, RSRC1, APPL1, TCF19, WNT1, HDAC11-AS1, LGALS3BP, TLE6, HIPK1, ENSG00000245059, ZNF621, RGS1, CRY1, SPG21, PDE7A, ACAP2, BBS1, TIMELESS, ZNF572, TSN, SNRPC, ADAT1,
UHMK1, ZNF140, CHMP4A, MIR4727, MIR3913-1, SUCLA2-AS1, PAFAH1B2, PLD1, ZNF493, CCDC85C, MSL3, RAD51AP1, TMEM91, ENSG00000265818, AC022364.1, DTX2, ARF5, DDX27, ENSG00000283528, ENSG00000261514, FBXW11, ENSG00000265008, WDR87, KPNA2, TADA2A,
NOP16, CREM, XPOT, LRRC58, KIAA2013, PNRC2, LOC124900193, SELENOT, SBF1, CBLL1, SNORD54, TTC33, RAB37, MTFR2, COL6A4P1, GABPB2, AMDHD1, SLC39A7, EPHA2, YAP1, HNRNPR, IER3, IFT25, PAXBP1-AS1, FRG1CP,
TRIM35, BAG4, NFYA, AP4B1, TUBD1, TPM3, MDN1, DNAJC10, NAXE, LINC01448, GATAD1, CDIPT, SNORD59A, TARDBP, CSRNP2, RIOX2, ENSG00000151327, SLC25A40, TIMM17B, LINC00863, MEN1, TNKS, USP49, SCAI, IFT80,
KRT18, ENSG00000258186, ZNF540, ARIH1, PDK3, PLXNA2, SCAMP2, ALAD, ZC3H7B, CRELD1, LOC107984643, ENSG00000281501, IBTK, RAC2, ARFGAP3, LRRC42, CGB2, ZBTB26, ZNF280D, AC017083.1, ENSG00000275693, ITK, FBXO30, ZNF267, TAF4,
PARK7, SEC13, LINC01586, LCOR, TXNDC9, ENSG00000233529, ZNF30, RAD51, SRSF6, PRPF3, LRRD1, EML2, ALG14, AHSA2P, PA2G4, MTHFD1L, FADS2, TUBB3, VPS35, PRMT2, CCSER2, SNX1, WASHC3, EXO1, PCID2,
ENSG00000259130, ICAM4-AS1, TSTD3, RBM41, MIR1302-3, MYL11, HIP1, GPCPD1, CDKN1C, ENSG00000245261, RNF4, ZNF511, POLE3, HSD17B14, TMEM14B-DT, TGS1, RAB11B-AS1, GPX1, ENPP2, NBAS, APEX2, SH3BP1, TRAP1, UCK1, USP33,
STK10, ENSG00000268107, ENSG00000251298, RNF213, ILF3-DT, OSBPL5, RUNDC1, PKD1P6, TMEM18, HS3ST3A1, TMX1, UBN1, OTULIN, PRRC2A, ARVCF, NFXL1, EDRF1, SKIL, MARCHF3, TDRKH-AS1, ADAM10, LENG1, AC005332.4, ZC4H2, VPS4B,
RMC1, GART, PUS10, AP5M1, AXDND1, TMX4, ENSG00000254635, AC068389.2, ENSG00000196096, ENSG00000250159, BIRC5, RNVU1-3, LINC00869, FZR1, DHX58, ACP1, EIF3F, MID1IP1, GEMIN7, CIC, ESAM-AS1, LOC105374655, ATG16L2, ANKRD33B, ITSN2,
YTHDF2, MRPL16, HIF1AN, MIR3178, CPEB2-DT, LINC01703, CFAP74, SNX14, SUMO2, RALGAPA2, IRAG1-AS1, ENSG00000257303, PHETA1, PIGX, PLA2G4C, CCDC71L, MLLT10, SQLE, ANKMY2, HSCB, PPP6R2, ENSG00000225880, NEMF, CCDC92B, SLC6A6,
MINDY4, SLC25A5, CCNA2, MRPS22, ANKEF1, SYAP1, ENSG00000170919, GATC, MTMR9, MDM2, ADRA2B, IGLV3-32, GMFB, HOXB-AS1, Z99572.1, SPATA7, KICS2, ACBD4, ATL2, RNF139-DT, MCM3AP, EEF1A1, ENSG00000258674, MAP3K10, BNIP3,
ENSG00000224616, ENSG00000269961, DNAJC21, RAF1, BCL9, AC098850.2, CTU1, OSGEP, DNAJC13, ENSG00000271538, HDGF, GLB1, MPHOSPH9, DDX39A, CBX4, NCOA5, TAB3, ZNF576, ZNF674, MYBBP1A, WDR35, PPM1D, RAB4A-AS1, DHX29, ENSG00000267395,
VPS72, ZNF274, ENSG00000230185, WDR3, POLR1A, LRRC37A6P, ZNF236-DT, C5AR1, ZNF654, FAM185A, ZNF571-AS1, NMRK1, RNASEH1-DT, MAN1B1-DT, ENSG00000245322, INTS13, VMP1, ENSG00000242337, PGBD1, PTPN21, SCAMP3, CSGALNACT2, ENSG00000225975, L3HYPDH, KIAA0513,
POLR2J, PSEN1, ARPC1A, SPDL1, SIM2, TMEM126A, ENSG00000279433, TMEM51-AS2, SEPTIN7P13, TYW1, ACAP3, ENSG00000229970, CANX, THSD4, KCNK5, ALAS1, INSIG1, PPP6R3, SPCS2, IRF2BP2, NOL4L, GAA, KRT10-AS1, LEMD2, ALG3,
NUDT1, LOC101926907, MED20, NOC2LP1, AC009163.7, MAN1A2, NAT9, AL442128.2, NSMF, KRT8P12, STK11, SNHG10, UBE2T, CHCHD7, RNF7, MRPL39, EMG1, AC106028.2, C11orf71, CRK, YAF2, KNOP1, PCSK6, HEIH, CD81-AS1,
TCEANC, HAUS8, ZSWIM6, PSMA3-AS1, RFK, SUGT1-DT, TTC27, ARF3, PCED1A, SSBP3, ZMIZ1-AS1, TAB2, KIF1C, RPS24, TRIM39, ENSG00000259753, ERVK3-1, SYNCRIP, H2AC17, LETM1, PATL2, AC016257.1, NUP42, MIR4706, ENSG00000120341,
BISPR, RNGTT, VPS11, SLX9, TLCD3B, ZBED5-AS1, RNASEH1, PLA2G12A, DENR, TGM2, SLC29A3, THRA, SNX11, RBM34, CHID1, LOC100130357, TUBB8, MAGOH, DHRS1, VSNL1, DCUN1D3, SFTA2, STRAP, ENSG00000267416, MXI1,
DUSP8, PKNOX1, ZFPL1, NUDT18, SDHAF3, RNF146, PDK1, EPG5, RPL36AL, ARMC6, ZSCAN32, TRABD, ENSG00000188002, PIGO, VCP, TAF1C, ADCY6, DUSP3, DNAI4, ZNF784, CT62, CRBN, DTWD2, EFCAB13, LCDR,
SYP, TMPPE, COMMD6, UQCRC1, GJC3, CCDC28A-AS1, LYPLAL1, ENOPH1, CASP9, PLBD2, NANP, LDB1, ENSG00000249406, ALDH1A2, VPS13D, LNPEP, PMPCA, CD101-AS1, TEAD3, AL513320.1, KCNH6, TNKS2, AURKAIP1, CRADD, F8,
ENSG00000272693, INTS11, NOL8, TBCA, MYO19, BORCS8, ENSG00000255921, CCDC102A, PPP4C, GPRC5D-AS1, AP3S1, MAGEF1, APBB3, CDAN1, GKAP1, ZCWPW2, DAPK3, ENSG00000215154, PNRC1-DT, CFAP43, GPR137, PIN1, HMGB3P22, RNVU1-27, LNX2,
CCDC22, GTPBP3, RNA5SP146, ATL1, EGLN2, ZFP62, NQO1-DT, WHRN, HSPA4L, MAP2K1, STX12, GOLGA8A, ST7-OT4, FRMD3, TDRD9, CYP51A1-AS1, ZNF225, NARF, LPIN1, TEX14, MTMR12, USP47, MED11, HSPG2, ZNF619,
HAUS1, NAMPT, C17orf75, BMI1, ZNF226, COX6B1, DDX60L, ZNF585A, APOBEC3C, ALDOA, PLEKHA1, UBE3C, AMER1, AL023803.3, CD300LG, RAB40C, ENSG00000256566, DMAC2L, AQP6, RNVU1-15, FAM111A, CHTF8, HS2ST1, PRMT5, ENSG00000254483,
RPS6KB1, ABRAXAS2, ENSG00000233170, PGGT1B, ENSG00000258790, AC105137.2, XNDC1N, SIVA1, CHST12, UGGT2, MED8, CXCL12, PLEKHF2, TP53TG5, MLXIP, AC092634.4, SNRPA1-DT, CIAO1, ENSG00000259522, ABCD1, CDC37, NR6A1, LYRM4, PLAGL2, PGM3,
DUSP28, VSIG10L, BCRP2, RFC3, WDR74, TMOD3, TNFRSF1A, ENO1, ENSG00000256073, ZNF285, TRAK1, RPS3, RANBP6, GRM2, U2AF1L4, KMT5C, MCL1, PYM1, URM1, NUDT19P5, ENSG00000265257, CRACR2A, WDR11-DT, LINC02175, TARBP1,
CENPBD1P, JMY, DDX18, PMEL, ENSG00000259467, GPATCH4, DIPK1A, PURB, GPX4, GBF1, VRTN, CEP41, ANKRD22, DNAJC18, ENSG00000228616, ARFGEF1, CDC14A, BTG3-AS1, STAG3L4, NUP50, LYPLAL1-DT, BTNL12P, CDC73, CEP95, COPS9,
DAZAP1, MORN4, CARS2, AIFM2, CSPP1, ENSG00000255663, KEAP1, REST, COG8, EMC7, AFF1, INSIG1-DT, NDUFA12, ZNF852, RNF43, MKI67, DDAH2, MRPS35, COMT, ENSG00000275646, JRKL, AKAP1, DUSP4, NR2C2, PROS1,
CREBZF, ARMC8, MTF1, ANAPC15, MMP16, ENSG00000245281, GCC2, CNEP1R1, N4BP1, SLF1, TRIM26, PDCD11, RRP7A, MACC1, ISCA2, PLS1, AK7, DAB1, BAG5, PPARD, DPYSL2, ALG12, HSP90B1, ZHX3, KCNJ4,
SLC33A2, MELTF-AS1, MPRIP, ZNF396, PAK1, RAB33B-AS1, NIT1, ZNF254, SAMTOR, EMC10, YIPF4, BCL3, AREL1, ZNF250, FLVCR1, RIC8B, HERC1, CSTF3-DT, ZNF514, AC053503.5, PEX3, DSTN, ZC3H3, C1orf174, LINC00680,
GOLGA8B, ETFRF1, AC082651.4, TRPC7, KRAS, BCAP31, ARB2A, PPP1R35, LOC124903667, KIF9, AC090527.3, NXPH4, MAX, BABAM2, ZNF300, ENSG00000258311, ARF6, ENSG00000272762, SOCS1, SEL1L2, POLR3D, BCCIP, ATP5F1C, ITGA3, CXADR,
ZNF470, AL672277.1, LYAR, DCAF12, CHUK, GSK3B, CAPRIN1, VMA12, BTG1, BST2, RNF216, BLM, RPUSD3, LSM14A, TMEM33, PCSK7, TPH2, GCN1, WDR76, ENSG00000280161, HACL1, ATP9B, MAD2L2, ZNF736, CDK7,
GUSBP11, CDC37L1, ZP3, HNRNPDL, ECSIT, ASAH2B, NOS3, LOC124901405, UFSP2, PIK3C2A, AMT, TMEM25, AP001922.6, NDUFS3, DHX8, TAFAZZIN, TRIM52, AL353801.3, PHLDB1, ENSG00000269749, APLP2, UEVLD, CASD1, MALAT1, ENSG00000124593,
DIP2C, NRSN2-AS1, ENSG00000275645, NAA20, ZFTRAF1, MIR4522, PTRH2, ENSG00000214369, CDC20, RAB18, SENP5, EFCAB14, ZNF596, PIP4K2A, ENSG00000259164, SYNJ1, THUMPD2, SCAMP5, RPH3AL, ENSG00000213204, TMED7, CCDC25, AL022313.2, RRP1, PML,
AC012485.1, RIC1, BRK1, RABIF, XAB2, TOR2A, RNFT1, TRA2B, KLHL35, ENSG00000253720, RAVER1, SAMD15, LINC02105, GET3, WAPL, SS18L1, GPR107, TTC16, AC012306.2, MIRLET7IHG, ZNF428, BIN2, RNF40, YTHDC2, WDR13,
CLK3, FAM86C2P, FAM20B, POLR2L, RMND1, CCDC14, ESCO1, TMEM145, CREG1, INCA1, FAM13B, CETN3, ENSG00000180071, EP400, UBLCP1, ELOVL2, SEC11A, TXLNG, SLC26A2, HLA-H, YPEL1, AUH, PIM3, ENSG00000237126, ZNF407-AS1,
SLC2A4RG, SF3B6, ICMT-DT, TSPYL4, G3BP1, ENSG00000271361, LOC100287290, PAFAH1B3, ZMYND12, FERMT3, SPATS2, ZFYVE16, SMIM7, PTOV1-AS1, ENSG00000268784, KIAA0586, ADGRL1, BPNT2, ECI2, LHX2, FAM218A, PRR3, ENSG00000256943, ALKBH3-AS1, SUFU,
KATNBL1, TERF2, NUCLEOLIN, ENSG00000236153, CYRIB, GCLM, MRPS9, DUS2, COG1, PSMA2, PHLDA2, ZDHHC6, USP34, LINC01635, DLL1, MINDY3, VAMP2, PITPNM1, MAPK1IP1L, SH2B1, HSP90AB1, ENSG00000279673, FNDC3A, AGPS-DT, AL596094.1,
TLN1, AC069185.1, HRAS, ARFGEF2, ENSG00000274430, KIAA1191, TSPAN10, GORAB-AS1, HSD11B1L, AC073957.1, XRRA1, SAMD9, TROAP, C8orf33, EXOSC10, MEIS2, ENSG00000274259, ANAPC7, TTC21B, CDK5RAP3, SLC3A2, RBM26-AS1, ARL15, PEX14, TMEM87A,
MIR4519, KCNN3, ENSG00000270136, STT3A-AS1, ORMDL2, EIF2S1, BUD23, VWC2L, ENSG00000258633, ZNF703, FDFT1, AL355803.1, GOLGA7, DERL2, NDUFB8, ANKHD1-DT, ENSG00000204860, COMMD2, UCHL5, ZNF790-AS1, MIR1250, CCDC152, SKIC3, OXA1L, AC233992.3,
FXN, POLE, MAGOHB, UGP2, NBPF11, ATP11B, PKN3, ERMP1, PALB2, AC064801.1, ENSG00000279791, AP001178.1, AL023806.1, BCORL1, LINC01145, CLN8-AS1, RPL39, ENSG00000233797, CLN3, GPR6, ZBED5, HIBADH, ZNF587, POLG, CCDC18,
SPECC1L-ADORA2A, TDO2, SCRIB, NIPA2, SLC37A3, NSFL1C, TSC22D1-AS1, DCAF1, TXNL4B, QTGAL, XYLB, HACL2, FILIP1L, TENT4A, ARPC3, EMSY, ZNF548, ENSG00000230641, ENSG00000255568, ENSG00000224441, SLC31A1, CZIB, ALG2, LDLR, RGS3,
NBR2, SELENOI, ZNF444, ATG16L1, UBE2E1, CHURC1, UBE2N, NDUFA6-DT, RBFA, LIN54, ZNF772, GLG1, RABL6, MTERF3, H3-3A, TRAM2-AS1, FBXL3, OLFM2, LOC124905134, DDX52, MED24, LINC02328, PLCD1, SLC37A2, TTPAL,
FAM221A, ABRAXAS1, RBM7, ZNF605, LINC01285, VPS37B, TMEM170A, REPS1, TAF1A-AS1, ENSG00000230258, TYW1B, POMP, CYB5B, CHCHD1, AC073263.2, SLIRP, STK4, STUB1, AC005614.1, ZNF419, PDCD2L, ENSG00000223797, GOSR1, NELFA, CC2D1A,
ANP32B, RNF114, LRIG2, NELFCD, IP6K1, ENSG00000196951, GFER, ZNF609, TP53I3, JOSD2, ENSG00000263293, ALG9, WBP2NL, IMPDH2, POMT2, ZDHHC17, PRPF31, CCDC163, SORBS1, ELAPOR2, PCBP4, COPG2, AJUBA, FOXL2NB, ZNF319,
RRM1, FBXO21, ZNF2, HIST1H3B, NRF1, MRPS17, CROCCP2, AP001107.5, DNPH1, NBEAL1, ZCCHC14, MRPL51, AFG2A, CPLANE2, TMPO-AS1, TPM4, VPS16, FMC1-LUC7L2, AC007250.1, RILPL2, CD46, DDX46, ENSG00000269476, LSM14B, FAM120A,
CEP44, RUVBL2, TIPE2, POLR2K, JARID2-AS1, AC126175.2, JTB-DT, IFI6, ZBTB22, EBAG9, MAT2B, ENSG00000270876, ENSG00000264772, SCAND3-AS1, MYORG, ENTPD4, ZC3HAV1L, ACTR1B, DMKN, ENSG00000186301, APOBEC3D, HIF1A-AS3, LPCAT4, LOC101929609, MIR210,
SLC39A1, C2orf15, PTCD3, CD55, PIGF, ENSG00000225138, AKAP9, C18orf32, THNSL1, KLHL29, ZNF8-DT, AL355075.4, SPCS3, MAPK8IP3, ANTXR2, NAT10, MAP3K11, MIR3181, TSR2, LYPD5, CHMP1A, ATP5MF-PTCD1, CCZ1B, MRPL54, SCRN2,
AGBL5-AS1, CNTLN, H1-4, CNIH1, ENSG00000279708, HRK, STEAP1, ENSG00000258017, PSD4, HSP90AA1, WBP11, LCA5L, MIR4999, IGDCC4, COX11, H2AZ2-DT, AC097532.2, AL390066.1, SPCS3-AS1, RAB3GAP1, AC135050.5, PSMA7, ERCC8, DDIAS, ALDH7A1,
CCNG1, MRTFA, LRSAM1, RNF157-AS1, BAG2, C2CD3, TMEM80, ENSG00000259347, GAR1-DT, PWP1, CIRSR, PUSL1, RPL31, JAGN1, ZPR1, DNAJB4, SGPL1, ENSG00000145075, HAAO, AC231533.1, CDC34, TSPYL2, MED13, THTPA, INAFM1,
THAP9, ZNF559-ZNF177, SMC3, ZKSCAN4, ENSG00000245958, ENSG00000256028, AC100791.2, RBM6, SIDT2, SREK1, CNIH2, PSMA1, ARHGEF18, CCDC134, DCTN1, NT5C, SNORD13, SNORD55, TRIP12, TMEM87B, PSMA3, ZNF785, SNRPA1, PCNX1, ZFX,
TSGA10, SLC2A9, SNORA50C, TSEN54, MARCHF9, TMED10, JAK3, AFMID, ZNF860, SPMIP4, KIAA0232, LOC102724594, CIAPIN1, ENSG00000283023, AC012313.9, ZNF25-DT, ENSG00000258101, PAN2, ROCK1, MRPL55, JPT1, GRM1, UPF2, LOC107985532, HDAC2,
AL139035.1, CREB3, MPLKIP, FAN1, PRKAR2B, CACNA2D4, PGS1, AL590714.1, RALGDS, LINC00910, C9orf43, SMG1P1, SKP2, METTL3, JUN, PYCR3, CACUL1, BROX, MBD2, EFTUD2, ERLEC1, NSUN6, YIPF6, AGA, ZNF800,
RBM27-POU4F3, ITPRIPL2, RAD9B, PINX1, ENSG00000279886, RABGAP1L-DT, KPTN, AL392046.1, LIMK2, ZFP36, ARHGEF2, GUK1, ACTA2, ZNF34, GTF2IP12, ENSG00000267581, FLJ13224, ENSG00000261071, COCH, ENSG00000168852, GPR19, FAM193A, IL4I1, CELF1, HBEGF,
CELF6, C1orf52, C22orf23, ATP5MJ, ZNF843, UNC13B, RPS29, ENSG00000159239, CAMK2G, HSDL1, ZNF652-AS1, PPP1R11, SDHA, CFAP95-DT, SPTBN4, BRD3OS, POLR2J4, TMEM44, EIF3I, ENSG00000228801, NSDHL, CKAP5, ENSG00000282840, TMEM115, RASAL2,
PMS2, AP2M1, GATD1, TMEM248, IQCH-AS1, JUNB, CANT1, ZNF213, TNRC6B, RAPGEF1, KMT2A, NOP14, VCPKMT, IARS1, C1orf50, ICAM3, IGF2R, ACYP2, ZNF600, CFAP36, ENSG00000276087, TMEM60, VPS36, NUDT12, SPATA4,
PHF23, DNAJC28, CYP2E1, LAMP2, MCCC2, ZNF512, LARGE1, AIDA, MAP3K8, ATF4, SMAD5, FIRRE, ZNF565, ARL6IP4, GPKOW, PRPSAP2, NDUFV2-AS1, ECI2-DT, SLC18B1, RSBN1, LOC105371430, DNAJB9, RPUSD4, NUDT2, ARHGAP44,
CKB, UBL7, P3H3, ZFAS1, ENSG00000224988, TPP2, U2AF1, BUD31, ABCA17P, WNT2B, WNK3, ENSG00000244627, ZNF620, C10orf88B, ELF1, GLA, ASS1, HPS4, RNASEK, FHIP1B, RBX1, ASB7, LEPROT, TMEM14C, CCDC86,
ENSG00000255992, PTDSS1, CES3, NPHP3, RPS9, SMNDC1, METAP2, RBM23, NBPF21P, SLC39A9, LOC124909376, MIA2-AS1, CARD8-AS1, MYL12B, ZNF101, ZNF446, PELP1, SLC25A44, LIN37, ZFYVE9, GNB1, RNU6-841P, NDUFAF3, SLC2A11, CEBPA,
POLN, GRK4, AL592295.4, AL139099.4, CYB561A3, EIF5, BTF3, GMPS, MAP2K6, ZBTB37, RTCA, ENSG00000196295, PBK, DRAM1, AADAT, FBXO5, WDR20, NHSL1, TACC3, ST13, TSPYL1, TBC1D12, CKLF, RBM12B-DT, STXBP3,
ZNF266, SPRY2, SRA1, KAT5, PDLIM2, PSMG3-AS1, ZNF273, ENSG00000260475, C19orf38, GOLGA2, AC026391.1, SLC41A3-AS1, RABGAP1, CDC20-DT, KDM7A, BEX5, PPIE, AP001267.4, TEX261, RCBTB1, AP003119.3, DANCR, NFKBIE, AC135178.4, AC008825.1,
P4HA1, USP9X, HEATR6, SRPRB, SPRYD3, RC3H1-DT, ENSG00000271853, SOWAHC, SECISBP2, MOCS2-DT, ADH5, LEPR, GID4, PPP3CB, LINGO1, MIR933, ZBTB32, IRF2-DT, RHOB, ENSG00000203546, USP45, TRIP4, RPP40, NT5E, NUTM2A-AS1,
SPART, COX7A2L, OIP5, SF3B2, ZNF551, HSPA5, UBE2W, SLU7, METTL14-DT, LOC124902769, GAS5, ACTN3, CREB3L4, RNF32, ENSG00000256206, ENSG00000283189, POLR2D, SCAP, COX18, USP12, ENSG00000176700, ZNF780B, RAB22A, GH1, DLST,
CCNI, DNAJB14, MAGED1, CKS1B, AP000547.3, ZNF248, AC130343.2, PIAS3, RNASEK-C17orf49, ARID5A, ENSG00000267852, EMD, GIHCG, ZBTB7A, CCDC59, ZNF510, ENSG00000254554, CHIC2, MMADHC, ENSG00000273129, HOOK2, CENPH, ITGA2B, AARS2, FGD6,
SEC23A-AS1, PIK3C3, UXT, FMNL2, MKKS, C14orf93, ZMYND19, MTMR14, SRSF8, NF1, MORC2-AS1, WNK1, RSBN1L, POGLUT2, EIF2AK3, TTLL9, SDSL, SMG7-AS1, WDPCP, TBC1D2, MIR145, AL109945.1, CERS4, VAMP3, ZNF56P,
ZNF697, MRPS24, WBP4, KIF2C, TGFBR2, ZNF443, ENSG00000280266, CACYBP, ZNF566-AS1, PPM1J, ENSG00000228327, WDR4, DIS3, MRPL42, CTSC, PPP1R3D, POLR3K, RBPMS, LACTB2-AS1, REV3L, RBM33-DT, RNU6-9, AC092295.1, H2AC15, HTT,
IL17RA, SPCS1, NUP160, TRIM47, MON1B, TMEM219, GLCE, PRMT1, SMIM2-AS1, FAM120AOS, MAGEA12, SLC35C1, Z82244.2, RNF13, N4BP2, PRMT6, AC096536.2, POLR1E, PTPN23, ENSG00000224321, OSGIN2, AP000350.5, IFNGR1, CAST, IGSF9,
TSNARE1, AC073389.1, COG7, ENSG00000274874, PALM, PPP1R37, ORC6, NUBPL, C14orf119, TSPAN19, DYRK1A, CEP83, SNHG33, LIN9, CTTNBP2NL, HNRNPA1, MIR3124, G6PC3, XIST, CHD2, SNX19, DYRK3, TARBP2, ERCC2, DRC3,
TMEM11, CCDC38, AC009126.1, GCDH, BAHCC1, SRRD, GPR89P, GGCT, ZNF57, PGK1, UQCC6, CHMP4B, EIF4A3, ENSG00000258653, RHBDF1, TMEM69, CSRP1, CDIP1, ENSG00000215838, TLE4, FBXW7, KBTBD2, ESYT1, CHAF1B, CDYL,
WDR46, RAG1, CSTF1, FBXO4, UBA6-DT, TMEM97, SEMA3G, ZNF555, CDK9, TMEM209, NFATC2IP, ENSG00000176933, ACAT1, ENSG00000267552, PAK1IP1, CMTR1, CPLANE1, ENSG00000186184, ZFP82, KCTD11, AGPAT5, GON7, TRIAP1, TMEM230, THYN1,
SRP14, LSM8, TAF8, FSD1, NDUFC1, RPS27L, GBA1LP, FZD5, ASPSCR1, ATP5MC3, DHCR24, AHCYL1, PTCD2, PTGES3L, INTS5, ZBED8L, QTRT2, NDUFB5, TIMM10B, LRP4, EHD1, ZNF416, PHAF1, LOC105371083, FANCI,
HDAC11, VAC14, CPEB2, NKILA, KIF22, YIPF1, FLAD1, RPE, RBM26, INTS6, EIF3L, PICK1, GCFC2, TRMT2A, SRGAP3, NUP62CL, PGRMC2, ZNF793-AS1, SOCS2-AS1, ENSG00000263884, ANKRD17, AC063976.1, HDAC4, PSMC2, TMEM79,
DIMT1, ENSG00000248235, ANKRD10, MED4, PTGS2, LOC127814295, CATSPER2P1, LOC124900217, PPP1R7, EXTL2, ENSG00000217801, SNAP23, BCDIN3D, AL691403.2, AC024651.2, AC010198.1, OSBPL10, GLUL, FAM199X, TOLLIP, ENSG00000223653, ACTB, ATAD2B, PPP1R12B, CETN3-AS1,
EIF1AD, AC112220.2, DSP, TEF, FLOT2, NSG2, ZRANB2, SNORD13P3, SMARCA4, CPSF3, RRBP1, MED25, AP000936.1, BTBD3, MCM8, RPN1, CCDC126, EIF2S3, STK40, CDKL5, SCARNA16, MIRLET7I, METTL2A, ATP5MG, BRWD1,
COL27A1, ZNF776, R3HDM4, NEK2, RNVU1-14, STIL, ARRDC2, TNRC6C, FHL1P1, GET4, CDH2, SEC22A, ATF6B, RN7SL521P, SLC41A3, DFFA, EIF1AX, TPT1, LENG9, DHX57, GPR160, ANXA2, NUDT5, CREB1, IL5,
SEC31A, POGK, CDC45, LRP10, PYCR2, TACO1, PCYT1A, ACTL8, LINC03143, PTP4A2, PMS2P4, PHF19, CENPS, RN7SKP175, ZNF582-DT, MSH5, RBM15, ZNF451, RNVU1-22, NECAB3, TIMM8A, CCDC146, DIABLO, LIX1L-AS1, UBE2Q2,
ACTR10, AC011445.2, DNMT3B, WIPI2, OGDH, RBM43, TBCCD1, SPDYC, RAB3D, JMJD6, ZNF880, RYK, TTLL12, CYB5D2, CRKL, AC011498.1, STYX, TCHP, ENSG00000256982, ACOT13, PREP, SPAG9, FBXL20, ENSG00000264070, AL513314.1,
RPS6KB2, SNX10, SMAD3, KMT5A, PTPRG, RTBDN, AL353708.1, NOXA1, KIF20B, NKIRAS1, SHPRH, B9D1, DNAH8, MYL6B, RAB27A, ELMOD2, AC020922.4, RASIP1, HNRNPM, MIR5708, NFE2, LMF1, ABL1, CCNB1, GPSM2,
MAT2A, TMEM68, NDST2, RABL2B, RALA, AC009570.1, LHFPL5, CAB39, RCBTB2, ADNP, CHERP, OTUD1, IFT54, ODF2L, TAF12, OPHN1, NRIP1, CFAP54, AC010997.3, MED23, MACROD1, AFG2B, UBN2, LINC00896, SART1,
FAM162A, C17orf67, AC244453.2, ABAT, AC005523.1, PCLO, SETDB2, SPTSSA, AL161772.1, TIPIN, ENSG00000100101, HSPA14, IRF7, ENSG00000224043, ENSG00000256128, ZSWIM4, CNIH3, ENSG00000258665, PRDM4, ZGPAT, EXOC2, FLT3LG, IKZF3, HGS, HIGD1A,
MARS1, RRS1, TRPC4AP, MEAF6, RECQL, SLC38A6, SLC5A6, ILKAP, MKNK2, PDZD11, EVI5L, ATP6V1D, ZNF75D, TMA7, NPC1, HNRNPF, RBM4, FAM174C, SART3, GPAM, SRRM3, HTD2, ENSG00000251161, CCT2, ZNF793,
ELF2, SLC25A10, ANKRD16, INTS9, RN7SKP141, FBXO6, ADGRG3, UBE2E3, ATP6V0D1, WDR33, RALGAPB, MEPCE, BCLAF1, GDF5, MXD1, LOC101928053, SH3BGR, PPP2R5C, ALDH6A1, FAM43A, UTP25, CNGA4, SIPA1L3, RPS20, ENSG00000196741,
ERCC4, PIGO-AS1, AC139530.1, STARD3, NDUFB4, TOR1AIP2, ANKRD13B, AP2S1, ADAT2, ZNF431, CCDC191, DOLPP1, ZNF461, COMMD8, ZKSCAN2, ATXN7L3, ENSG00000224505, GIPC1, ENSG00000266441, KIDINS220, RN7SL832P, FMC1, ZNF593, INIP, DVL2,
ENSG00000259349, SGO2, ZNF787, SLC7A6OS, FRA10AC1, CPTP, SPTLC2, DGKE, ENSG00000266904, WDR26, ZNF584, GRN, UBL3, SP4, USP22, ACADM, RAP1A, SNRNP70, BPTF, KLF2-DT, PRADC1, Vault-3, UNK, PCSK4, AC015853.2,
TMEM82, SNORA26, MAP2K4, POFUT2, ENSG00000267110, SNORD43, SNHG16, BMP2K, PKP4, RNU5E-4P, COX17, GALNT10, P4HTM, PRCC, ZNF354A, CCDC66, ALMS1, AQP7, AF129075.2, KCTD6, ENSG00000271991, CGB1, NUBP1, ZMIZ2, ZNF850,
ZDHHC18, PPWD1, AL445645.1, MED19, AL139384.2, MRM2, APOL2, NEDD8-MDP1, MAZ, ABHD14A-ACY1, IQCC, AL162311.3, H4C4, ZNF813, PLCXD1, NXF1, PDF, CAPN1-AS1, ENSG00000254692, ING5, CFAP263, TMEM231, ENSG00000235354, ZFP30, YTHDF3,
ARID1B, IPO11, ENSG00000267228, ENSG00000238287, DHFR2, SDK2, ZNF286A, NUCB1, CBX7, FOCAD-AS1, METAP1D, GPR162, BAX, ENPP4, SLC38A1, ENSG00000212127, CSNK1G3, NMT2, EHD3, DYNC1LI2-DT, TRAPPC14, COQ8A, CMC1, HYCC2, CENPN,
DPYSL5, IFTAP, MCTS2, SARNP, C10orf88, ZNF8-ERVK3-1, EARS2, ENSG00000276019, TRDMT1, AP001062.2, PTPRK, ALG13, MRPL33, ANKLE2, ZNF845, LOC105370532, KBTBD11-OT1, ENSG00000223508, UBXN2B, ADD3-AS1, DCXR-DT, TUBGCP3, DEAF1, AC009133.4, DLGAP5,
UBE2D4, ZNF606-AS1, CENPU, RAP1GDS1, MPZL3, BORA, VPS26C, ENSG00000245768, ENSG00000260123, FOXJ3, TRAPPC1, AP1M1, PTBP1, MEMO1, SPTAN1, ZNF649-AS1, BCDIN3D-AS1, ZBTB24, EEF1AKMT3, TNIP1, C1D, ZFP36L2, RCC2-AS1, DENND4B, TTC39A,
SPOP, PLPP6, ZFTA, ELAC2, DCLRE1B, MLEC, TNS2-AS1, HIVEP2, DCAF11, USP37, GIT2, REEP6, XPA, ENSG00000272657, TRPM4, TRMT44, ALS2, RNVU1-6, ATF7, TSLIG3C, CENPB, FOXJ2, RNU4ATAC, POU2F1, TBC1D16,
KANSL1-AS1, ENSG00000279742, ENSG00000282827, POP5, EIF2D, ENSG00000267986, H3P1, OAZ1, H2AC25, ENSG00000255339, CDK6, DUSP7, TCEA2, CEP295, ENSG00000223768, TAF9, ZNF837, ENSG00000227790, GTSE1, HEXIM1, ENSG00000268133, STAM2, ICE2, ANKRD13C, AC120498.9
